Gene group: Cdc25 family protein phosphatases (CDC25)
Species: Drosophila melanogaster
Database: FlyBase gene groups
Identifier: FBgg0001681
Parent terms: subgroup of Protein tyrosine phosphatases (PTP)

Members (2):
- twe (twine)
- stg (string)
